Organism: Escherichia coli K-12
Source: iModulonDB, PRECISE 278
Method: independent component analysis of RNA-seq profiles; genes with weights of opposite sign move in opposite directions

Genes (13):
- argI (ornithine carbamoyltransferase ArgI): weight +0.319
- argF (ornithine carbamoyltransferase ArgF): weight +0.279
- argC (N-acetylglutamylphosphate reductase): weight +0.259
- argA (N-acetylglutamate synthase): weight +0.233
- artJ (L-arginine ABC transporter periplasmic binding protein): weight +0.228
- argB (acetylglutamate kinase): weight +0.211
- argD (N-acetylornithine aminotransferase/N-succinyldiaminopimelate aminotransferase): weight +0.178
- argG (argininosuccinate synthetase): weight +0.177
- argH (argininosuccinate lyase): weight +0.177
- dtpD (dipeptide:H(+) symporter DtpD): weight +0.098
- argE (acetylornithine deacetylase): weight +0.098
- xynR (DNA-binding transcriptional repressor XynR): weight +0.091
- carA (carbamoyl-phosphate synthetase small subunit): weight +0.090

iModulon: ArgR
Regulator: ArgR
Function: Arginine biosynthesis
Category: Amino Acid and Nucleotide Biosynthesis
